Organism: Homo sapiens
Source: DSigDB
Evidence: approved drug, PubChem bioassay activity

Targets (5):
- CFTR (CF transmembrane conductance regulator)
- HPGD (15-hydroxyprostaglandin dehydrogenase): Potency 22.3872 uM; Potency 28.1838 uM
- MAPT (microtubule associated protein tau): Potency 14.1254 uM; Potency 15.8489 uM
- SENP8 (SUMO peptidase family member, NEDD8 specific)
- TDP1 (tyrosyl-DNA phosphodiesterase 1): Potency 4.1095 uM; Potency 6.6838 uM; Potency 7.3078 uM; Potency 9.4411 uM

Compound: carbidopa
